# HP_RECTAL_FISTULA

Organism: Homo sapiens
Source: MSigDB 2026.2.Hs, Human Phenotype Ontology

Rectal fistula. The presence of a fistula affecting the rectum. [https://orcid.org/0000-0002-0736-9199]

Members (29):
POLR1B SPINT2 SALL1 DDB1 MNX1 LONP1 MED16 RECQL4 RNU12 FREM1 DOCK2 CDK8 AMOTL1 MKKS MID1 CACHD1 IL10RB POLR1C TCOF1 KIF7 UBR1 CCNQ DACT1 JAK3 TCTN3
SALL4 POLR1D PI4KA PIGN

Exact source: HP:0100590
